Organism: Homo sapiens
Source: Gene Ontology annotations
Aspect: biological process
Evidence codes: IEA electronic annotation; IMP mutant phenotype; ISS sequence or structural similarity

Genes annotated directly (5):
- CEP135 (centrosomal protein 135): involved in, IMP PMID:26545777
- HAP1 (huntingtin associated protein 1): involved in, ISS; IEA
- SEPTIN7 (septin 7): involved in, IMP (occurs in retinal pigment epithelial cell) PMID:23572511
- SEPTIN9 (septin 9): involved in, IMP (occurs in retinal pigment epithelial cell) PMID:23572511
- WRAP73 (WD repeat containing, antisense to TP73): involved in, IMP PMID:26545777

GO term: positive regulation of non-motile cilium assembly
Any process that activates or increases the frequency, rate or extent of non-motile cilium assembly.
Identifier: GO:1902857
Parent terms: is a positive regulation of cilium assembly; is a regulation of non-motile cilium assembly
Regulates: positively regulates non-motile cilium assembly
